midbrain-hindbrain boundary development
Mus musculus, Gene Ontology annotations

The process whose specific outcome is the progression of the midbrain-hindbrain boundary over time, from its formation to the mature structure. The midbrain-hindbrain domain of the embryonic brain is comprised of the mesencephalic vesicle and the first rhombencephalic vesicle at early somitogenesis stages.

Identifier: GO:0030917
Synonyms: isthmic organizer development; isthmomesencephalic boundary development; isthmus development; MHB development; midbrain-hindbrain orgainizer development
Parent terms: is a animal gross anatomical part developmental process; part of brain development; part of rostrocaudal neural tube patterning
Child terms with annotated genes: midbrain-hindbrain boundary initiation (1); midbrain-hindbrain boundary morphogenesis (4); midbrain-hindbrain boundary maturation (1)
Aspect: biological process
Evidence codes: IMP mutant phenotype

Genes annotated directly (5):
- Fgf8 (fibroblast growth factor 8): acts upstream of or within, IMP (results in development of future brain) PMID:17601531
- Wnt1 (WNT family member 1): acts upstream of or within, IMP (results in development of future midbrain) PMID:2205396; IMP (results in development of future hindbrain) PMID:2205396
- Gbx2 (gastrulation brain homeobox 2): acts upstream of or within, IMP PMID:16651541
- En1 (engrailed 1): acts upstream of or within, IMP (results in development of future midbrain) PMID:15607945; IMP (results in development of future hindbrain) PMID:15607945
- Lrp6 (low density lipoprotein receptor-related protein 6): acts upstream of or within, IMP (results in development of future brain) PMID:11029008; IMP (results in development of brain) PMID:19795512

Further genes annotated to more specific terms (4):
Hes1, Ssbp3, Kdm2b, Hes3
